Organism: Homo sapiens
Source: ChEA3 tissue library, liver
Content: genes co-expressed with the factor in samples of this tissue

Co-expressed genes (300):
UNC13C, RBP3, CALCR, AKAP5, OR2A5, GNRH2, SLC5A3, ALK, RS1, INPP5F, OPN1MW2, TLN2, MS4A10, RP11-255H23.2, CUBN, DPPA3, LHFPL3, PABPC4L, IGSF1, PHEX, TSBP1, MYO9A, DDX3P3, CEP350, RIMBP3C,
FMO1, TET1, ZNF714, LRP2, B4GALT6, ZNF91, AFF2, N4BP2, GVINP2, ZNF678, SLC25A3P1, ZNF460, PDE6C, ZNF813, DNAH14, ZNF43, DPP4, IL36G, RP11-366M4.19, ZNF28, KLHL13, FAM47A, GXYLT1P3, VCAN, GUCY2C,
USP46, BIRC6, OR4E1, PRDM5, ZDBF2, ZNF730, ZNF431, SMAD2, ZNF525, TMEM207, RP11-359E7.3, CTB-179I1.3, SLC39A10, TMEM229A, RANBP17, CCKBR, SLC60A2, HNRNPA1P2, HAVCR1, MGA, ZNF519, RP11-535I24.2, MMS22L, CCSER1, RBP2,
LCOR, SMIM10L2A, LCN15, NDNF, LRBA, CTB-23I7.1, GDAP2, ZNF445, ZNF732, GPATCH2L, CIMAP3, ACOT11, SACK1F, RP11-9J18.1, ZNF551, ZNF571, NPNT, ZNF518B, AC062016.1, BARD1, ZNF426, ACVR2B, PIGFP3, GSTCD, ZNF711,
RANBP2, EBF2, TTN, ZNF724, RP11-310K10.1, BMP2, ARHGAP28, ZNF649, P4HA1, ZNF468, MAP3K1, RBM22P5, PIKFYVE, RP11-359B20.5, DGAT2L6, ZNF543, ZNF154, RAB3D, POFUT3, FGF13, ZNF286A, ZNF93, CDKL5, DPPA3P2, ZNF792,
SKA1, ESCO1, FAT3, PUS7L, FER, TBCK, ZNF292, ZNF8, RP11-1070B7.3, TULP4, SENP5, CTD-2554C21.2, TBL1XR1, CLASP2, RPL7L1P11, ZNF737, ZNF793, AGO3, PIK3C3, AFG2A, ZNF620, ZNF382, ZNF708, FHIP1A, KCTD10P1,
APAF1, RP11-350G8.4, RP3-468B3.4, NBEA, LIG3, RP11-460E7.9, ZFX, ZNF141, ZNF660, GLRA2, SH3GL1P2, DMXL1, POTED, SHPRH, MBD5, CACHD1, ZNF765, INTS6, ZNF626, ZNF826P, ZNF850, FAM135A, ZNF549, CCDC141, TFEC,
TRIM75, PLCE1, FZD3, INPP4B, ZNF805, ITLN2, TSPYL3, ZNF555, ZNF772, EDARADD, SLC2A7, TIAM2, GAN, ZFP82, WTIP, RP11-1396O13.2, CDKAL1, BRWD1, NME1P1, LNPEP, CEP192, DNAJB14, POMK, NBEAL1, APPL1,
REV3L, VPS13B, HEPH, CEP135, OR2A15P, TMEM236, RO60, SLC4A8, KCNG3, AL023806.1, GSN, RP11-51C14.1, STXBP4, AC078899.3, USP34, CAMK2D, ARID2, TMEM182, KRT89P, ZNF681, ZNF891, S100A14, ATAD2B, ZNF264, ANKRD36,
PCDHA4, BCL2L14, SMG1P5, DCP2, AC013429.5, PCDH7, TYW5, ZNF85, SACK1B, CSPG4P12, RP11-176H8.1, ZNF283, CNOT2, PANK3, ZNF829, HYCC1, FAM169A, GCNT1, ARHGAP26, BMPR1A, ZNF347, RP11-366M4.14, RP11-226E21.4, ARHGAP5, USP37,
LRTM2, TBC1D32, CFAP69, SBNO1, TUBB4BP5, AL513122.2, UTRN, UNC80, ZNF506, G2E3, AQR, ZNF430, PBRM1, CCDC122, DDHD1, KPNA5, MIB1, KDM5A, MYCBP2, ZNF486, ERCC6L2, WDFY3, MALRD1, NPAP1, CEP97,
SPAG5, LRRC37BP1, TIGD1, ZNF200, RPS6KA5, TMED8, ZNF100, UGGT2, GALNT8, LRIG2, SENP7, RCAN3, LRRC19, PHIP, RP11-10O17.1, OR5H4P, ZNF614, LCORL, KMT2C, REST, RP11-639F1.3, ZNF548, SSBP2, FBXL2, ZNF611

Transcription factor: ZNF124 (zinc finger protein 124)
